Gene list: R7BR(WBbt:0004000)
Species: Caenorhabditis elegans
Database: WormEnrichr library Anatomic Associations WormBase 2018
Set type: genes associated with an anatomical structure

Genes (31):
mab-3, klp-6, ins-2, osm-12, ceh-13, sop-3, pkd-2, flp-17, mec-6, bbs-2, arl-13, atp-2, che-2, eat-20, unc-130, cwp-5, osm-5, mab-20, arl-6, flp-6, bbs-5, ldb-1, bbs-8, stam-1, nphp-4,
osm-9, lov-1, bbs-1, nphp-1, che-13, flp-5
